# chronic inflammatory demyelinating polyradiculoneuropathy

Organism: Homo sapiens
Source: Alliance of Genome Resources disease annotations
Evidence codes: IEP expression pattern

An autoimmune disease of peripheral nervous system that is characterized by inflammation of nerve roots and peripheral nerves and destruction of the fatty protective covering (myelin sheath) over the nerves. This affects how fast the nerve signals are transmitted and leads to loss of nerve fibers.

Associated genes (1):
- MMP9 (matrix metallopeptidase 9): marker, IEP PMID:10408538

Identifier: DOID:5213
Synonyms: chronic inflammatory demyelinating polyneuropathy; chronic inflammatory polyradiculoneuropathies; Chronic Inflammatory Polyradiculoneuropathy; Chronic Inflammatory Polyradiculopathies; Chronic Inflammatory Polyradiculopathy; CIDP
Parent terms: is a autoimmune disease of peripheral nervous system; is a polyradiculoneuropathy; is a demyelinating polyneuropathy
